Disease: immunodeficiency 129
Species: Danio rerio
Database: Alliance of Genome Resources disease annotations
Description: A T cell deficiency that is characterized by recurrent bacterial, viral, and fungal infections beginning in the first or second decades of life and that has material basis in homozygous mutation in the RHOH gene on chromosome 4p14.
Identifier: DOID:0061094
Synonyms: epidermodysplasia verruciformis 4; epidermodysplasia verruciformis, susceptibility to, 4; EV4; IMD129
Parent terms: is a T cell deficiency; is a epidermodysplasia verruciformis
Evidence codes: IEA electronic annotation

Associated genes (1):
- rhoh (ras homolog family member H): implicated via orthology, IEA based on RHOH (Hsa)
